Organism: Candidozyma auris
Source: Gene Ontology annotations
Aspect: molecular function
Evidence codes: IEA electronic annotation

Genes annotated directly: enables, IEA (6):
B9J08_003264, B9J08_001077, B9J08_004069, B9J08_003182, B9J08_001803, B9J08_002253

Further genes annotated to more specific terms (1):
B9J08_001439

GO term: mRNA binding
Binding to messenger RNA (mRNA), an intermediate molecule between DNA and protein. mRNA includes UTR and coding sequences, but does not contain introns.
Identifier: GO:0003729
Parent terms: is a RNA binding
Child terms with annotated genes: mRNA 3'-UTR binding (1)
